Gene set: BE2-M17
Species: Homo sapiens
Database: Harmonizome dataset COSMIC Cell Line Gene CNV Profiles
Description: Human caucasian neuroblastoma cell line. The cell line BE(2)-M17 was isolated from SK-N-BE(2) by limiting dilution. (BRENDA Tissue and Enzyme Source Ontology, BTO_0002104)
Set type: cell line
Association: gene-cell line associations by copy number variation of gene across cell lines
Measurement: copy number variation by microarray

High copy number (3):
- MYCN (MYCN proto-oncogene, bHLH transcription factor)
- MYCNOS (MYCN opposite strand)
- SNORA40 (small nucleolar RNA, H/ACA box 40)

Low copy number (2):
- CFHR3 (complement factor H related 3)
- CFHR1 (complement factor H related 1)
